PIM1 (Pim-1 proto-oncogene, serine/threonine kinase)
Homo sapiens, KEA3, PhosphoSitePlus 2021 library

Content: substrates from PhosphoSitePlus

Substrates (28):
ABCG2 AR BAD CDKN1A CDKN1B CXCR4 DEPDC5 DNM1L FOXO3 FOXP3 H3C1 HBP1 IRS1 IRS2 MAP3K5 MARK3 MDM2 MYC NFATC1 NKX3-1 NOS3 POU5F1 PSMD2 RELA RUNX3
SKP2 STAT5B UHRF1
